histidine phosphotransfer kinase activity
Pseudomonas aeruginosa PAO1, Gene Ontology annotations

Serves as a phospho-His intermediate enabling the transfer of phospho group between a hybrid kinase and a response regulator.

Identifier: GO:0009927
Parent terms: is a protein kinase activity; is a molecular transducer activity
Aspect: molecular function
Evidence codes: IBA biological aspect of ancestor; IDA direct assay

Genes annotated directly (1):
- PA3345 (hypothetical protein): enables, IDA PMID:16182517; IBA

Genes annotated directly: enables, IBA (11):
- ercS (sensor histidine kinase)
- ercS' (sensor histidine kinase)
- PA0930 (two-component sensor)
- PA1611 (sensor/response regulator hybrid protein)
- PA2524 (two-component sensor)
- PA2583 (sensor/response regulator hybrid protein)
- PA3044 (two-component sensor)
- PA3206 (two-component sensor)
- PA3271 (two-component sensor)
- PA4036 (two-component sensor)
- pfeS (two-component sensor histidine kinase PfeS)
